cellular oxidant detoxification
Pseudomonas aeruginosa PAO1, Gene Ontology annotations

Any process carried out at the cellular level that reduces or removes the toxicity superoxide radicals or hydrogen peroxide.

Identifier: GO:0098869
Parent terms: is a cellular detoxification
Child terms with annotated genes: removal of superoxide radicals (4)
Aspect: biological process
Evidence codes: IEA electronic annotation

Genes annotated directly: involved in, IEA (29):
PA1287, PA3529, ccmF, PA0848, ccmC, PA2826, ahpC, PA0838, katA, PA1941, PA2078, katB, PA2765, PA0007, bcp, katE, PA1940, osmC, PA2077, PA0118, ccpA, PA4170, PA3450, snr1, tpx,
gor, PA0953, PA4371, ahpF

Further genes annotated to more specific terms (4):
- trxB1 (thioredoxin reductase)
- trxB2 (thioredoxin reductase)
- sodA
- sodB (superoxide dismutase)
